# pyruvate carboxylase deficiency disease

Organism: Homo sapiens
Source: DISEASES (Jensen lab), knowledge channel; confidence from 1 to 5

A carbohydrate metabolic disorder that is characterized by deficiency of pyruvate carboxylase causing decreased utilization of carbohydrates and toxic accumulation of lactic acid, possibly has symptom periodic lactate elevations, gastrointestinal upset, neonatal onset of metabolic acidosis, failure to thrive, developmental delay, seizures, death, and has material basis in autosomal recessive inheritance of mutation in the PC gene, which encodes pyruvate carboxylase, a critical protein in the citric acid cycle and in gluconeogenesis.

Genes annotated directly (1):
- PC (pyruvate carboxylase): confidence 5, MedlinePlus

Identifier: DOID:3651
Synonyms: ataxia with lactic acidosis 2; ataxia with lactic acidosis II; deficiency of pyruvic carboxylase; PC deficiency; PC-RELATED CONDITION; pyruvate carboxylase deficiency
Parent terms: is a carbohydrate metabolic disorder; is a mitochondrial metabolism disease; is a Pyruvate Metabolism, Inborn Errors; is a Metabolic Brain Diseases, Inborn
